Compound: cromoglicic acid
Species: Homo sapiens
Database: Probes & Drugs

Targets (10):
- GPR35 (G protein-coupled receptor 35): biochemical pActivity 5.72; cellular pActivity 5.76
- HIF1A (hypoxia inducible factor 1 subunit alpha): biochemical pActivity 4.9
- HSP90AA1 (heat shock protein 90 alpha family class A member 1): inhibitor
- KMT2A (lysine methyltransferase 2A): biochemical pActivity 5.18
- LMNA (lamin A/C): biochemical pActivity 6.15
- MEN1 (menin 1): biochemical pActivity 5.18
- S100P (S100 calcium binding protein P): antagonist
- TAS2R20 (taste 2 receptor member 20): agonist; biochemical pActivity 4.35
- TAS2R7 (taste 2 receptor member 7): agonist
- TDP1 (tyrosyl-DNA phosphodiesterase 1): biochemical pActivity 5.75
